Organism: Mus musculus
Source: miEAA, miRTarBase mature

microRNAs (7):
- mmu-miR-223-3p
- mmu-miR-26a-5p
- mmu-miR-451a
- mmu-miR-466f-3p
- mmu-miR-466q
- mmu-miR-467f
- mmu-miR-669c-3p

microRNA set: Klhl5
